cytoplasmic vesicle membrane
Macaca mulatta, Gene Ontology annotations

The lipid bilayer surrounding a cytoplasmic vesicle.

Identifier: GO:0030659
Parent terms: is a vesicle membrane; part of cytoplasmic vesicle
Child terms with annotated genes: inner acrosomal membrane (4); outer acrosomal membrane (3); endosome membrane (462); transport vesicle membrane (197); Golgi-associated vesicle membrane (44); coated vesicle membrane (139); endocytic vesicle membrane (91); secretory granule membrane (76); pigment granule membrane (20); rod photoreceptor disc membrane (3); STING complex (1)
Aspect: cellular component
Further genes annotated only to more specific terms: 696
Evidence codes: IBA biological aspect of ancestor; IEA electronic annotation; ISS sequence or structural similarity

Genes annotated directly (7):
- A0A5F8AE49: is active in, IBA
- SPIRE1 (spire type actin nucleation factor 1): located in, IEA | is active in, IBA
- GPER1 (G protein-coupled estrogen receptor 1): located in, IEA; ISS
- SPIRE2 (spire type actin nucleation factor 2): is active in, IBA | located in, IEA
- AQP6 (aquaporin 6): is active in, IBA
- LAMP3 (lysosomal associated membrane protein 3): located in, IEA; ISS
- GABRB2 (gamma-aminobutyric acid type A receptor subunit beta2): located in, IEA; ISS

Genes annotated directly: located in, IEA (137):
- ABCA12 (ATP binding cassette subfamily A member 12)
- ABCA13 (ATP binding cassette subfamily A member 13)
- ABCA3 (ATP binding cassette subfamily A member 3)
- AMDHD2 (amidohydrolase domain containing 2)
- ANKRD27 (ankyrin repeat domain 27)
- ANXA1 (annexin A1)
- AP1G1 (adaptor related protein complex 1 subunit gamma 1)
- AP1G2 (adaptor related protein complex 1 subunit gamma 2)
- AP1S1 (adaptor related protein complex 1 subunit sigma 1)
- AP1S2 (adaptor related protein complex 1 subunit sigma 2)
- AP1S3 (adaptor related protein complex 1 subunit sigma 3)
- AP3B2 (adaptor related protein complex 3 subunit beta 2)
- AP3M1 (adaptor related protein complex 3 subunit mu 1)
- AP3M2 (adaptor related protein complex 3 subunit mu 2)
- AP3S1 (adaptor related protein complex 3 subunit sigma 1)
- AP3S2 (adaptor related protein complex 3 subunit sigma 2)
- APPBP2 (amyloid beta precursor protein binding protein 2)
- APPL1 (adaptor protein, phosphotyrosine interacting with PH domain and leucine zipper 1)
- APPL2 (adaptor protein, phosphotyrosine interacting with PH domain and leucine zipper 2)
- AQP11 (aquaporin 11)
- AQP2 (aquaporin 2)
- AQP5 (aquaporin 5)
- ARFGAP3 (ADP ribosylation factor GTPase activating protein 3)
- ARHGAP21 (Rho GTPase activating protein 21)
- ATP6AP1 (ATPase H+ transporting accessory protein 1)
- ATP8A1 (ATPase phospholipid transporting 8A1)
- BACE1 (beta-secretase 1)
- BAIAP2L2 (BAR/IMD domain containing adaptor protein 2 like 2)
- C15H9orf78 (chromosome 15 C9orf78 homolog)
- C2CD5 (C2 calcium dependent domain containing 5)
- C6H5orf47 (chromosome 6 C5orf47 homolog)
- CADPS (calcium dependent secretion activator)
- CADPS2 (calcium dependent secretion activator 2)
- CALY (calcyon neuron specific vesicular protein)
- CAMKV (CaM kinase like vesicle associated)
- CD2AP (CD2 associated protein)
- CD68 (CD68 molecule)
- CLIC4 (chloride intracellular channel 4)
- CLTA (clathrin light chain A)
- CLTB (clathrin light chain B)
- CLTC (clathrin heavy chain)
- CLTCL1 (clathrin heavy chain like 1)
- CYB561D2 (cytochrome b561 family member D2)
- DISP3 (dispatched RND transporter family member 3)
- DYSF (dysferlin)
- ENTPD4 (ectonucleoside triphosphate diphosphohydrolase 4)
- ENTPD7 (ectonucleoside triphosphate diphosphohydrolase 7)
- FLRT1 (fibronectin leucine rich transmembrane protein 1)
- FMN2 (formin 2)
- FZD6 (frizzled class receptor 6)
- GABRA1 (gamma-aminobutyric acid type A receptor subunit alpha1)
- GABRA2 (gamma-aminobutyric acid type A receptor subunit alpha2)
- GDE1 (glycerophosphodiester phosphodiesterase 1)
- GGA2 (golgi associated, gamma adaptin ear containing, ARF binding protein 2)
- GPR18 (G protein-coupled receptor 18)
- GRIN2A (glutamate ionotropic receptor NMDA type subunit 2A)
- HTT (huntingtin)
- IYD (iodotyrosine deiodinase)
- JMY (junction mediating and regulatory protein, p53 cofactor)
- KCNQ1 (potassium voltage-gated channel subfamily Q member 1)
- KIFC3 (kinesin family member C3)
- LAMP5 (lysosomal associated membrane protein family member 5)
- LOC702851
- MALRD1 (MAM and LDL receptor class A domain containing 1)
- MARCHF1 (membrane associated ring-CH-type finger 1)
- MARCHF3 (membrane associated ring-CH-type finger 3)
- MARCHF8 (membrane associated ring-CH-type finger 8)
- MYOF (myoferlin)
- NCSTN (nicastrin)
- NDE1 (nudE neurodevelopment protein 1)
- NMNAT2 (nicotinamide nucleotide adenylyltransferase 2)
- NSG1 (neuronal vesicle trafficking associated 1)
- NSG2 (neuronal vesicle trafficking associated 2)
- PACSIN1 (protein kinase C and casein kinase substrate in neurons 1)
- PACSIN2 (protein kinase C and casein kinase substrate in neurons 2)
- PDE6D (phosphodiesterase 6D)
- PIGR (polymeric immunoglobulin receptor)
- PKD2 (polycystin 2, transient receptor potential cation channel)
- RAB10 (RAB10, member RAS oncogene family)
- RAB11A (RAB11A, member RAS oncogene family)
- RAB11B (RAB11B, member RAS oncogene family)
- RAB13 (RAB13, member RAS oncogene family)
- RAB14 (RAB14, member RAS oncogene family)
- RAB39A (RAB39A, member RAS oncogene family)
- RAB39B (RAB39B, member RAS oncogene family)
- RAB4A (RAB4A, member RAS oncogene family)
- RAB4B (RAB4B, member RAS oncogene family)
- RAB8A (RAB8A, member RAS oncogene family)
- RAB8B (RAB8B, member RAS oncogene family)
- RAB9A (RAB9A, member RAS oncogene family)
- RAP2A (RAP2A, member of RAS oncogene family)
- RAP2B (RAP2B, member of RAS oncogene family)
- RAP2C (RAP2C, member of RAS oncogene family)
- SCAMP1 (secretory carrier membrane protein 1)
- SCNN1B (sodium channel epithelial 1 subunit beta)
- SGSM1 (small G protein signaling modulator 1)
- SH3BP5 (SH3 domain binding protein 5)
- SH3KBP1 (SH3 domain containing kinase binding protein 1)
- SLC11A1 (solute carrier family 11 member 1)
- SLC11A2 (solute carrier family 11 member 2)
- SLC12A2 (solute carrier family 12 member 2)
- SLC2A4 (solute carrier family 2 member 4)
- SLC30A1 (solute carrier family 30 member 1)
- SLC30A2 (solute carrier family 30 member 2)
- SLC30A3 (solute carrier family 30 member 3)
- SLC32A1 (solute carrier family 32 member 1)
- SLC39A13 (solute carrier family 39 member 13)
- SLC75A1 (solute carrier family 75 member 1)
- SMAGP (small cell adhesion glycoprotein)
- SNX17 (sorting nexin 17)
- SNX18 (sorting nexin 18)
- SNX19 (sorting nexin 19)
- SNX2 (sorting nexin 2)
- SNX22 (sorting nexin 22)
- SNX24 (sorting nexin 24)
- SNX33 (sorting nexin 33)
- SNX9 (sorting nexin 9)
- SORCS2 (sortilin related VPS10 domain containing receptor 2)
- SORT1 (sortilin 1)
- SYT11 (synaptotagmin 11)
- SYT4 (synaptotagmin 4)
- TAOK2 (TAO kinase 2)
- TBC1D24 (TBC1 domain family member 24)
- TMEM163 (transmembrane protein 163)
- TMEM67 (transmembrane protein 67)
- TNK2 (tyrosine kinase non receptor 2)
- TOR1A (torsin family 1 member A)
- TRIM72 (tripartite motif containing 72)
- TYRP1 (tyrosinase related protein 1)
- VAMP4 (vesicle associated membrane protein 4)
- VAMP8 (vesicle associated membrane protein 8)
- VOPP1 (VOPP1 WW domain binding protein)
- WHAMM (WASP homolog associated with actin, golgi membranes and microtubules)
- YKT6 (YKT6 v-SNARE homolog)
- ZDHHC13 (zinc finger DHHC-type palmitoyltransferase 13)
- ZDHHC17 (zinc finger DHHC-type palmitoyltransferase 17)
- ZPLD1 (zona pellucida like domain containing 1)
